gastric cancer cell line
Homo sapiens, Harmonizome dataset TISSUES Text-mining Tissue Protein Expression Evidence Scores

Set type: tissue
Association: protein-tissue associations from automated text-mining of biomedical literature
Measurement: association by text-mining

Genes (948):
GKN2, CASP3, BAX, TP53, AKT1, GKN1, CDH1, ANXA5, RUNX3, PPP1R10, TFF1, PTGS2, CCND1, BIRC5, MMP9, CASP9, POLR1H, NAIF1, CXCL8, GAST, MMP2, EGFR, GPR146, TFF2, MET,
FGFR2, GPR107, CDKN1A, CASP8, RUFY3, CDKN2A, ERBB2, SCGB2A1, CCNB1, NBPF10, SCRN1, CD44, TYMS, BCL2, STAT3, GIPC2, CDK2, MMP7, PARP1, JUN, POPDC3, HNF4A, CIAPIN1, PTEN, FSD1,
PHB2, TNFSF10, ZNF559, WNT8A, SAPCD2, DAPK2, PHF10, PLAU, NBPF15, DNMT1, BCL2L1, CFLAR, KLF8, LDOC1, PLAAT1, A4GNT, RASAL1, PCNA, CDX2, FRAT2, MLH1, PTBP3, CLDN18, CENPQ, RPL23,
CDC25C, AACS, GPR160, FZD1, FZD10, DNTT, NFKBIA, VEGFA, FASLG, RASSF10, DEUP1, HIF1A, WNT6, CCKBR, WNT10A, CHFR, TMEM207, CDK4, TNFRSF10A, XIAP, MIR181C, ABCB1, VEGFC, RPL6, CCSER1,
TOB1, ZEB2, SMAD4, MDK, HBEGF, CCDC134, SOX2, FZD3, NDRG1, UMPS, MTOR, LRRC3B, ERCC1, MAPK3, SCARF2, OR2D2, PRKG2, TGFB1, WNT7B, ZNF177, DNMT3B, UAP1, NBPF8, FER1L4, TKTL1,
RAC1, BCL2L12, HRAS, CDH17, ALPK2, ATP2C1, H3-7, RPS13, PRDM5, LIMS2, H3-3B, H3-3A, TSPO, RHOB, RASSF1, DGCR6L, BOP1, RPS27, CACYBP, RAC3, IL1B, DAPK1, LOC102724852, MIR185, CSTF3,
ZBTB8A, ATM, WNT2B, APEH, ZEB1, MUC5B, SP1, TFF3, AGA, MUC6, WNT5B, MUC2, PBLD, REEP2, ERBB3, AGL, LZIC, RECK, PRR13, PTPN11, ANXA10, CLVS1, HHIPL2, CDK6, SRC,
MUC1, PTGR2, EPHX3, TGFBR2, CDC42, FNDC1, BECN1, MMP1, CIP2A, DPYD, BIRC7, EZH2, VANGL1, HRH2, ZFP82, RHPN1, RSRC2, UPF1, PDCD2, REPS1, CDC25B, S100A4, CDKL1, BUB1, ARHGEF6,
TMEM97, OPRD1, PDCD2L, PCSK9, RFPL1, MIR21, HPGD, BCL2L10, CBX7, FOS, CMTM8, CDH2, CHEK1, WNT8B, MDM2, TNF, RNF180, SLU7, TIMP2, WNT10B, RABL2B, RABL2A, CIB1, GLI1, WNT11,
NKD2, PPARG, MMP14, FN1, PKN1, FRZB, AXIN1, CAPZA3, CEACAM5, GGT2P, TIMP3, SRI, CHD5, EIF2AK3, HPSE, ST7L, WWOX, PCDH7, SKP2, CDK1, BBC3, CTNNB1, S100P, SMAD2, RASSF7,
MYC, ZNF267, HDAC9, TCEAL7, USP10, FRAT1, CELA2A, ZNF664, LIMS1, FBXW7, ORC5, DRAM1, WNT3A, TIMP1, MACC1, HMGB3, MARK1, PAK1, OIP5, PROM1, CALN1, MLF1, VSIG1, KLF4, SHH,
KRAS, NRAS, JAK2, IQGAP1, KAT2B, HMCES, RPS6KB1, COMMD5, KLK13, ALKBH2, FZD7, MCM7, FSCN1, TIAM1, GIPC1, MIR191, TERT, TXNDC5, ICAM1, SIAH1, EPHA2, RBL2, PMS1, RILP, NT5C3A,
TSPYL5, DIABLO, SMAD3, ITGB4, MACROD2, FERMT2, EIF4EBP1, UQCRFS1, ITGB5, DCBLD2, ABCG2, MAP3K6, CAGE1, PTPN4, MIR107, MCM2, AURKA, GDF15, SKA1, POT1, CDKN1B, PPP1R1B, FGF7, GSTP1, RHOXF2,
MDGA2, ITGB1, BCAS4, GATA6, VOPP1, ETV7, HDAC1, CCNE1, MEX3D, SRPX, SERPINB5, ATP1B1, POPDC2, WNT3, GIPC3, CCNL2, MAGEE1, TSPYL4, BCL7A, SEMA5A, LAMTOR3, PAK5, MUC4, PRNP, FUT5,
ADAM9, HTATIP2, MYCT1, WASF2, IFI27, ROCK1P1, ZNF222, AREG, RGS19, TCF4, STC2, CAPN9, RAB26, AKR1C2, IL32, RAB25, TNFAIP1, PEBP1, PLK4, ENAH, NAA10, ID1, REPS2, ERAS, GPR34,
HSPA8, SEMA3B, MTSS1, SMAD7, EIF6, CTSE, ATP4B, RPL15, NET1, VLDLR, CDK7, RNH1, MIR15B, PSPH, PTPRG, CTSZ, HMGA2, HSP90AA1, BMI1, A4GALT, TNFRSF10B, RGMA, IGF1R, PHF19, PAK4,
ETS1, HMOX1, AIFM1, KLF12, PSRC1, ZNF2, NELFB, DKK3, ANGPTL6, BMP1, RHBDF1, PHB1, MIR133B, EGR1, HGF, NOTCH1, PTPN1, LGALS1, SMARCAD1, ROCK1, GGT1, CCN1, NANOG, CCNG2, CCND3,
MAPK8, GADD45A, IFT172, BIRC3, DDIT3, TOX, APAF1, PTGES3, MMP11, XRN1, CTU2, FRS2, CASP7, MIR214, CCT3, CD24, ADAM17, DAP, HSPA4, MIR221, PTCH1, TNKS, TERF1, CHD8, CASP8AP2,
ARHGDIB, ABCC3, RHOJ, WNT9B, WTAP, SLC35C1, CDX1, PDCD4, LIPF, BRINP3, SCGB2A2, IL6, DAP3, EZR, NUCLEOLIN, SAMD4A, PIK3CA, VEZT, TRPM7, LGALS7, NAXE, DDB2, ING5, XAF1, FHIT,
POLR3B, CXCL12, EIF4A3, CAV1, PUF60, SFRP5, MIRLET7B, EEF2K, DIRAS3, LIMS3, FGF6, SOX18, MAPK4, SELENBP1, PIP5KL1, AK6, RELA, BSG, PLK1, CLDN9, GAPDH, CENPH, MIR145, MKRN1, OSR1,
SERPINB2, TLR4, FLT1, SULF1, IGHV3-30, HSPD1, ERBIN, ODC1, LRPPRC, CORO1C, TBX1, PDCD6IP, WEE1, RB1, MIR363, CTTN, VASH2, BTF3, SEMA6B, GSK3B, SAE1, WNT2, STARD3, JAG1, KDR,
CDC42SE1, PTGDR, HDGF, SUV39H2, SLMAP, MIR146A, EIF5A2, RARA, MGAT5, MAPK14, CBL, ENO1, HLA-A, GSDMA, ESM1, RARS1, IER2, LMO7, ANXA3, H2AX, GRP, NKX1-1, ABO, TCIM, RAB34,
ATP2A3, PTPRD, DNM2, S100A6, CDK10, MSLN, BBS2, CD34, CITED2, FLNC, YAP1, STX7, MIR130B, PFDN4, RAB35, SSR2, FGFR1, ISM1, MRPL12, FBP2, STRAP, TOP3A, BAK1, PDSS2, SST,
NDRG2, SUN1, STARD13, PKD1P6, SNORA29, ACTB, LATS2, TRAF3IP2, MAPT, PFKFB4, ILK, WFDC1, KIAA1549, BANP, PINX1, PIGC, RAC2, LAMTOR5, NF1, CA13, CCK, NACC1, TMPRSS3, SOS1, HSPA5,
NOD1, F2RL1, TMEM132D, ABCC1, TGFBR1, LASP1, ACIN1, RAB23, PCCA, ACTG1, CEACAM6, MUTYH, IQGAP2, KDM4B, CXCR1, ZNF331, PXN, MAP4, RAB28, GPX3, CARD17P, CD40, LZTS1, CSGALNACT1, SSTR1,
TXNDC17, PRKACB, DUT, PGAP3, CAPG, ARPC2, DTL, PMS2, EPCAM, TMC1, STAM, HFE, TP73, DLL4, PLK2, CASP6, SSBP1, AURKB, RRM2, BAG1, CSF2, MAP2K1, SUFU, PSD, MIR26B,
PFKFB1, PFKFB2, MIR25, MIR98, MTA1, GALNT3, TIAL1, VSNL1, ALOX12, FSCN3, COL4A3, FSCN2, STMN1, LGALS7B, ST3GAL3, MIR223, FANCB, PFKFB3, CDC73, TMSB4X, MIR31, NBR1, TRA2B, KEAP1, ZNF10,
IL15RA, MYCBP, CPT1C, LRBA, MMP3, TMX1, AGK, MIR17, PRKD2, SFN, PYM1, STX4, CCL20, DMBT1, MAP2K7, NDST1, SUV39H1, S100A7, GRHL2, ATF3, ERCC3, KLF6, SOSTDC1, MAPK9, GLI2,
SLC1A2, GABRE, PNPO, STAT1, ARF4, RIPK4, LRP2, RTKN, ARR3, HTRA1, FAF1, SAG, ARPP21, MT-ATP8, ITGA5, MT1X, CNTN1, USP7, NDUFA13, EPHB6, VCP, PTP4A1, MMP15, FUT6, JAK1,
RAD17, ATP4A, PPIG, AGER, OPHN1, ACTR2, MMP17, ST3GAL4, VASH1, TJP1, TPM4, CTPS1, ATP5PF, DLC1, SRSF1, PIM3, VIPR2, SLC2A1, PEX19, CLDN6, ACR, ADAM8, NR2F1, CTNND1, FUT3,
RENBP, AHRR, ATR, DEFB105B, NDUFC2, PTGER1, ACTR3, RBBP9, MIR212, HNRNPK, GH2, IL17RC, HINT1, KCNE2, LEPR, RHOU, CLDN4, HHIP, ANXA2, NAGA, FAT1, DACT1, CLDN1, CLDN7, ZFYVE1,
GUSB, PIM2, KDM5A, ATF2, FUT2, ADAM12, PCDH1, HLTF, HSF1, TRIM28, CD74, DIO1, NEIL1, MIR222, COL4A1, KDM1A, ADGRG1, SAT1, CAMK1, ADGRB1, HSD17B1, F2R, PNPT1, FUT8, ROCK2,
ADAMTS9, DSTN, LDB3, DDX5, SMAD6, HNRNPC, RAP1A, IFIT2, CD151, KCNB2, ZNF224, FLT4, THBS2, GADD45B, PDCD5, RGS1, CDC37, MIR192, KCNC2, FZD8, CCNH, CD164, CREG1, EPGN, MAD2L2,
SARS1, FZD5, NEDD9, GPBAR1, FZD9, FBXO17, MAP1LC3B, MTDH, ZKSCAN7, ELANE, ADO, CSTB, RHOD, SERPINB6, SELE, FZD6, CGA, TFRC, SPP1, FZD2, PRDM2, SCGB1D1, ZNF501, ZNF763, ZNF629,
SFRP1, TPBG, PTPRB, ZNF569, L1CAM, TNC, WNT1, PRC1, KCNA6, ADAM15, GLIS2, PDXK, ZNF44, WNT5A, VASP, ING4, ADGRE5, S100A11, CA3, TNFRSF6B, AMIGO2, PSEN2, ZNF436, BCL6B, ANXA1,
BMP5, OTP, VIPR1, AXL, AGTR1, MLC1, LXN, TXNL1, CRK, ARHGEF1, FZD4, SELPLG, CD247, CDK8, EXTL3, PLCG1, NGDN, PTGFR, ALDH3A1, PEG10, HLA-DPB1, GRIN2A, HNRNPA2B1, NR1H4, OR10A4,
BAD, TRAF1, RDX, CD2, VDAC1, STAT6, GABARAP, AQP3, ZMYND10, RAPGEF1, CD160, HMX2, TICAM2, HSP90B1, MCL1, LEP, PRDX4, GIT1, GRB2, IL22RA1, B4GALNT2, MIF, APOE, LEF1, ZNF135,
GDF11, TNFSF14, SYK, AGAP2, AK2, CFL1, PLAUR, CYP24A1, PSAT1, LAMP1, STYK1, BIRC2, FLNA, MSN, ACVR1B, KRT8, LY96, FADD, DECR1, GCDH, TYRO3, COL1A2, RXRA
